# positive regulation of mRNA polyadenylation (GO:1900365)

Organism: Homo sapiens
Source: miEAA, GO Annotations indirect mature

microRNAs (102):
hsa-miR-92b-3p hsa-miR-6511a-5p hsa-miR-548x-3p hsa-miR-607 hsa-miR-6128 hsa-miR-1252-3p hsa-miR-3161 hsa-miR-92a-3p hsa-miR-375-3p hsa-miR-1301-3p hsa-miR-6124 hsa-miR-548ah-3p hsa-miR-4768-5p hsa-miR-4328 hsa-miR-29a-3p hsa-miR-26b-5p hsa-miR-27a-3p hsa-miR-1322 hsa-let-7b-5p hsa-miR-513a-3p hsa-miR-513c-3p hsa-miR-206 hsa-miR-1299 hsa-miR-3606-3p hsa-miR-6817-3p
hsa-miR-4729 hsa-miR-548j-3p hsa-miR-7110-3p hsa-miR-23b-3p hsa-miR-342-3p hsa-miR-3668 hsa-miR-548aq-3p hsa-miR-6838-5p hsa-miR-6809-3p hsa-miR-320a-3p hsa-miR-103a-3p hsa-miR-875-3p hsa-miR-32-5p hsa-miR-196a-5p hsa-miR-3148 hsa-miR-15a-5p hsa-miR-3978 hsa-miR-101-3p hsa-miR-513a-5p hsa-miR-27b-3p hsa-miR-376a-2-5p hsa-miR-2681-5p hsa-miR-6833-3p hsa-miR-8084 hsa-miR-3935
hsa-miR-25-3p hsa-miR-424-5p hsa-miR-1910-3p hsa-miR-548au-3p hsa-miR-1296-5p hsa-miR-5585-3p hsa-miR-6873-3p hsa-miR-20a-5p hsa-miR-613 hsa-miR-195-5p hsa-miR-15b-5p hsa-miR-548ae-3p hsa-miR-6883-3p hsa-let-7c-5p hsa-miR-26a-5p hsa-miR-363-3p hsa-miR-107 hsa-miR-5003-3p hsa-miR-21-5p hsa-miR-367-3p hsa-miR-8485 hsa-miR-497-5p hsa-miR-627-3p hsa-miR-548aj-3p hsa-miR-548e-5p
hsa-miR-34a-5p hsa-miR-5582-3p hsa-miR-922 hsa-miR-140-3p hsa-miR-449b-5p hsa-miR-548as-3p hsa-miR-548am-3p hsa-miR-16-5p hsa-miR-449a hsa-miR-205-5p hsa-miR-577 hsa-miR-3646 hsa-miR-8063 hsa-miR-7852-3p hsa-miR-454-5p hsa-miR-3714 hsa-miR-34c-5p hsa-miR-5047 hsa-miR-377-3p hsa-miR-4698 hsa-miR-3613-3p hsa-miR-548an hsa-miR-3662 hsa-miR-7161-3p hsa-miR-1-3p
hsa-miR-6868-3p hsa-miR-7156-3p
